# plasma lipoprotein particle

Organism: Homo sapiens
Source: Harmonizome dataset COMPARTMENTS Curated Protein Localization Evidence Scores
Set type: cellular component
Association: protein-cellular component associations by integrating evidence from manual literature curation
Measurement: association by literature curation

A spherical particle with a hydrophobic core of triglycerides and/or cholesterol esters, surrounded by an amphipathic monolayer of phospholipids, cholesterol and apolipoproteins. Plasma lipoprotein particles transport lipids, which are non-covalently associated with the particles, in the blood or lymph. (Gene Ontology, GO_0034358)

Genes (37):
APOA5 PLA2G7 CETP LPA APOA1 APOA4 APOA2 PON1 PCYOX1 CLU SELENOS LCAT HPR APOL1 APOC1 APOC3 APOH APOC2 APOM APOB APOE APOC4 LIPC MSR1 SORL1
SAA4 SAA2 LSR LDLR GPIHBP1 APOF APOBR VLDLR APOO LPL HDLBP SAA1
